Organism: Homo sapiens
Source: Gene Ontology annotations
Aspect: biological process
Evidence codes: IDA direct assay; IEA electronic annotation

Genes annotated directly (3):
- ANXA2 (annexin A2): involved in, IDA (regulates transport of LDLR; occurs in liver; part of positive regulation of receptor recycling; part of positive regulation of receptor-mediated endocytosis involved in cholesterol transport; part of positive regulation of low-density lipoprotein particle clearance) PMID:22848640; IEA
- PCSK5 (proprotein convertase subtilisin/kexin type 5): involved in, IDA (causally upstream of cholesterol homeostasis) PMID:16912035
- FURIN (furin, paired basic amino acid cleaving enzyme): involved in, IDA (causally upstream of cholesterol homeostasis) PMID:16912035

Complexes and other annotated entities (1):
- ANXA2-PCSK9 complex: involved in, IDA (regulates transport of LDLR; part of positive regulation of receptor recycling; part of positive regulation of receptor-mediated endocytosis involved in cholesterol transport; part of positive regulation of low-density lipoprotein particle clearance) PMID:22848640

GO term: negative regulation of low-density lipoprotein particle receptor catabolic process
Any process that stops, prevents, or reduces the frequency, rate or extent of the chemical reactions and pathways resulting in the breakdown of low-density lipoprotein receptors.
Identifier: GO:0032804
Synonyms: down regulation of low-density lipoprotein receptor catabolic process; down-regulation of low-density lipoprotein receptor catabolic process; downregulation of low-density lipoprotein receptor catabolic process; negative regulation of low-density lipoprotein receptor breakdown; negative regulation of low-density lipoprotein receptor catabolic process; negative regulation of low-density lipoprotein receptor catabolism
Parent terms: is a regulation of low-density lipoprotein particle receptor catabolic process; is a negative regulation of protein catabolic process; is a negative regulation of receptor catabolic process
Regulates: negatively regulates low-density lipoprotein particle receptor catabolic process
